GO term: peptidyl-lysine monomethylation
Species: Mus musculus
Database: Gene Ontology annotations
Description: The methylation of peptidyl-lysine to form peptidyl-N6-methyl-L-lysine.
Identifier: GO:0018026
Parent terms: is a peptidyl-lysine methylation
Aspect: biological process
Evidence codes: IMP mutant phenotype; ISO sequence orthology; ISS sequence or structural similarity

Genes annotated directly (2):
- Kmt2a (lysine (K)-specific methyltransferase 2A): acts upstream of or within, IMP PMID:25834037
- Ehmt1 (euchromatic histone methyltransferase 1): involved in, IMP PMID:15774718

Genes annotated directly: involved in, ISS; ISO (5):
Setd6, Mettl18, Kmt5a, Setd7, Smyd2
